# NAD transmembrane transporter activity (GO:0051724)

Organism: Homo sapiens
Source: miEAA, GO Annotations indirect mature

microRNAs (56):
hsa-miR-1281 hsa-miR-1304-3p hsa-miR-1307-3p hsa-miR-1827 hsa-miR-1915-3p hsa-miR-192-5p hsa-miR-196a-5p hsa-miR-215-5p hsa-miR-222-3p hsa-miR-2276-5p hsa-miR-34b-3p hsa-miR-3614-5p hsa-miR-3929 hsa-miR-4267 hsa-miR-4284 hsa-miR-4433a-3p hsa-miR-4469 hsa-miR-4478 hsa-miR-4485-5p hsa-miR-4496 hsa-miR-4638-5p hsa-miR-4649-3p hsa-miR-4722-5p hsa-miR-4726-3p hsa-miR-4768-3p
hsa-miR-4772-3p hsa-miR-485-5p hsa-miR-498-5p hsa-miR-526b-5p hsa-miR-548ac hsa-miR-548bb-3p hsa-miR-548d-3p hsa-miR-548h-3p hsa-miR-548z hsa-miR-5690 hsa-miR-642a-5p hsa-miR-643 hsa-miR-6500-3p hsa-miR-6512-3p hsa-miR-665 hsa-miR-6720-5p hsa-miR-6722-5p hsa-miR-6741-3p hsa-miR-6746-5p hsa-miR-6764-5p hsa-miR-6771-5p hsa-miR-6778-3p hsa-miR-6808-5p hsa-miR-6840-3p hsa-miR-6884-5p
hsa-miR-6890-3p hsa-miR-6892-3p hsa-miR-6893-5p hsa-miR-7160-5p hsa-miR-766-5p hsa-miR-940
